# nanophthalmos

Organism: Danio rerio
Source: Alliance of Genome Resources disease annotations
Evidence codes: IEA electronic annotation

A microphthalmia that is characterized by a small eye with a short axial length, severe hyperopia, an elevated lens/eye ratio, and a high incidence of angle-closure glaucoma.

Associated genes (4):
- mfrp (membrane frizzled-related protein): implicated via orthology, IEA based on MFRP (Hsa)
- myrf (myelin regulatory factor): implicated via orthology, IEA based on MYRF (Hsa)
- tmem98 (transmembrane protein 98): implicated via orthology, IEA based on TMEM98 (Hsa), Tmem98 (Mmu)
- prss56 (serine protease 56): implicated via orthology, IEA based on Prss56 (Mmu)

Identifier: DOID:0080634
Synonyms: nanophthalmia
Parent terms: is a microphthalmia
